small-subunit processome assembly
Dictyostelium discoideum, Gene Ontology annotations

The aggregation, arrangement and bonding together of proteins and RNA molecules to form a small-subunit processome.

Identifier: GO:0034462
Synonyms: small subunit processome assembly; SSU processome assembly
Parent terms: is a protein-RNA complex assembly; part of cytosolic small ribosomal subunit assembly
Aspect: biological process
Evidence codes: IBA biological aspect of ancestor

Genes annotated directly (1):
- esf2 (RNA-binding region RNP-1 domain-containing protein): involved in, IBA
